Organism: Xenopus laevis
Source: Gene Ontology annotations
Aspect: biological process
Evidence codes: IEA electronic annotation; ISS sequence or structural similarity

Genes annotated directly (5):
- cmtr1.L (cap methyltransferase 1 L homeolog): acts upstream of or within, IEA
- cmtr1.S (cap methyltransferase 1 S homeolog): acts upstream of or within, ISS; IEA
- cmtr2.L (cap methyltransferase 2 L homeolog): acts upstream of or within, IEA
- rngtt.S (RNA guanylyltransferase and 5'-phosphatase S homeolog): acts upstream of or within, IEA
- rnmt.L (RNA (guanine-7-) methyltransferase L homeolog): acts upstream of or within, IEA; ISS

GO term: 7-methylguanosine mRNA capping
The sequence of enzymatic reactions by which the mRNA 5' cap structure, an inverted 7-methylguanosine linked via a 5'-5' triphosphate bridge (m7G(5')ppp(5')X) to the first transcribed residue, is added to a nascent transcript. Additional methylation can occur on the ribose sugars of the first and second nucleotides adjacent to the m7G nRNA cap. These methylations are often referred to as N6,2'-O-dimethyladenosine (m6,2A) and N6,2'-O-dimethylguanosine (m6,2G), respectively.
Identifier: GO:0006370
Synonyms: 5' mRNA capping; 5'-end mRNA processing; mRNA capping
Parent terms: is a mRNA processing; is a 7-methylguanosine RNA capping
